SF-172
Homo sapiens, Enrichr library DepMap CRISPR GeneDependency CellLines 2023

Set type: genes whose CRISPR knockout reduces the fitness of a cancer cell line
Resource: https://depmap.org/

Genes (326):
ABHD17A, ACACA, ADAT3, AGAP9, AHCYL1, AIFM1, ALG10B, ALG5, ALG6, ALG8, ALX3, ANAPC13, ANKRD49, APC, ARF1, ARHGAP29, ARID2, ARPC2, ASNS, ATP13A1, ATP5ME, ATP5MG, ATP5PF, ATXN10, AXIN1,
BARD1, BECN1, BET1, BLTP2, BRAT1, BTAF1, C18ORF21, C1D, C1QBP, C9orf78, CAMLG, CAND1, CCDC12, CCDC144A, CD2BP2, CDC42SE1, CDV3, CEP85, CERS2, CHCHD5, CHMP1A, CITED4, CNOT2, COASY, COG4,
COG7, COX4I1, COX6B1, CRIPT, CTC1, CTNNA1, CUL2, CWC25, CXCL2, DCPS, DCTN1, DDX1, DERL1, DLST, DNAJB6, DNLZ, DPY30, DUXA, EAF1, EARS2, EFR3A, EGFR, EIF2AK4, EIF5B, EIPR1,
ELOF1, ENO1, EPOP, ERAL1, EXOC8, FAAH, FAF2, FAM229A, FAM25A, FASN, FCHO2, FERMT3, FOSL1, FOXO3, GADD45GIP1, GCN1, GCSH, GDI2, GET1, GET4, GFM1, GJA3, GOLGA6L6, GOLGA8R, GPI,
GTF3C6, H3-3B, HIGD2A, HK2, HNRNPA1, HNRNPA1L2, HNRNPF, HSBP1, HSD17B10, IBA57, ICE2, ILK, IMPDH2, INHBE, INTS13, INTS14, INTS15, IREB2, ISCA1, ISYNA1, ITGA3, JUNB, KATNB1, KDM8, KIAA1143,
KIF14, KIF18B, KIF2C, KLF17, KLHL22, KMT2D, KRT18, KRT33A, KRTAP5-3, LAMTOR4, LARS2, LCE1B, LDLR, LEMD2, LENG8, LGALS9, LRRC37A2, LRRC37B, LST1, MARCHF5, MBTPS2, MED10, MED7, MESD, METTL1,
METTL17, MIMS1, MPPE1, MPRIP, MRE11, MRPL16, MRPL24, MRPL28, MRPL3, MRPL30, MRPL47, MRPL58, MRPS17, MRPS2, MRPS25, MRPS27, MRPS35, MRPS7, MRPS9, MT2A, MTFMT, MTIF2, NAA35, NACA2, NASP,
NCDN, NCKAP1, NCOA4, NDUFA13, NDUFA2, NDUFA3, NDUFA6, NDUFA8, NDUFA9, NDUFB4, NDUFS2, NDUFV1, NFYA, NRDC, NSMCE1, NSRP1, NSUN4, NTMT1, NUP35, NUP58, OLFML3, OR10C1, OR6C6, OR7G2, ORC3,
OST4, PARD6B, PARS2, PDCL, PDCL3, PDZK1IP1, PIGS, PIK3R4, PITPNB, PITRM1, PKN2, PNISR, PNKP, POLR1G, POLR3D, PPP6C, PRDM10, PRKCI, PRPF39, PSMG1, PTAR1, PTDSS1, PYURF, QRSL1, RAB10,
RAB6A, RABL2A, RANBP3, RBM10, RBM18, RBM33, RBSN, RCC1L, REXO2, RFC1, RGP1, RHOA, RIMBP3, RIPK3, RNH1, RPRD1B, RRAGA, RRAGC, RSPH9, RTRAF, SAFB, SAP130, SCAF1, SDF2L1, SDHAF2,
SFTA2, SHC1, SLC25A26, SLC31A1, SLC4A7, SMARCA2, SNAP29, SNRNP48, SOX9, SPAG5, SPTSSA, SRRM2, SSBP1, STAMBP, STT3A, STX4, TACC3, TADA3, TAF1D, TBC1D10C, TBC1D28, TEAD1, TECR, TEFM, TEN1,
THRAP3, TKT, TLN1, TMEM167A, TMSB10, TNPO1, TOR2A, TOX4, TPRKB, TRAF2, TRMT10C, TRMT6, TRMT61A, TRNAU1AP, TRUB2, TTC7A, UBA5, UBE2S, UBE2V1, UBIAD1, UCN, UFC1, UQCC3, UQCR11, UQCRB,
USE1, USP18, USP32, UTP14A, VCL, VEZT, VMA21, VPS16, VPS36, VPS45, VPS4A, VPS52, VPS53, VPS54, VTI1B, WAC, WAPL, WDR73, WWTR1, XRCC2, YPEL1, ZFC3H1, ZFP36L2, ZFP69, ZNF468,
ZNRD2
